Regulator: Zic2 (zinc finger protein of the cerebellum 2)
Species: Mus musculus
Database: RegNetwork

Targets (307):
1110065P20Rik, 1700101I11Rik, 4930523C07Rik, 4930544D05Rik, 4933417D19Rik, 6430562O15Rik, 9430041J12Rik, Aamp, Abca2, Adamts1, Adgra3, AF529169, Ank1, Ankrd17, Arhgef19, Arhgef7, Arl5b, Armcx4, Ascl1, Atp2c1, Bank1, BC051226, Bcas3os2, Bcl9l, Bdnf,
Bscl2, Bsn, Bub3, C1ql3, Ca14, Cachd1, Cacna1a, Cacng8, Cbx4, Ccng1, Ccser2, Cdk3, Cerox1, Cetn3, Cfb, Cgref1, Chd2, Cimap1c, Clcf1, Clu, Col4a4, Csde1, Ctrl, Cyp2w1, D930028M14Rik,
Dazap2, Dctn3, Ddx23, Ddx3x, Dhrs3, Dhx30, Dhx40, Dkk3, Dlx1as, Dnal1, Dynlt3, Ebp, Edn3, Eif4a1, Emc3, Emc8, Enpp7, Ensa, Ephb1, Evpl, Fastkd5, Fat2, Fbn1, Fbxl20, Fbxw7,
Flvcr2, Foxl2, G3bp2, Gata6, Gfra2, Gli1, Gli2, Gli3, Gm17801, Gm5464, Gna12, Gnl1, Grik5, Grin2d, Gse1, Gsk3a, Gtf2ird1, Hddc3, Hgh1, Hmces, Hoxa11os, Hoxb7, Hoxb8, Hpca, Hpx,
Hspb2, Hspe1, Ing4, Ino80e, Insig1, Jag1, Jkamp, Kdm6a, Kiz, Klhl5, Lhx6, Lrg1, Lrrtm1, Lrtm2, Macf1, Maea, Map4, Mbd5, Mdfi, Mid1ip1, Mir1191, Mir124-2hg, Mir17, Mir17hg, Mir18,
Mir1895, Mir19a, Mir19b-1, Mir20a, Mir2136, Mir324, Mir3473e, Mir3971, Mir466q, Mir486, Mir497, Mir5101, Mir5118, Mir599, Mir6352, Mir6397, Mir682, Mir695, Mir709, Mir721, Mir759, Mir92-1, mmu-miR-101b-3p, mmu-miR-101b-5p, mmu-miR-1198-3p,
mmu-miR-1198-5p, mmu-miR-150-3p, mmu-miR-150-5p, mmu-miR-17-3p, mmu-miR-17-5p, mmu-miR-1843a-3p, mmu-miR-1843a-5p, mmu-miR-1897-3p, mmu-miR-1897-5p, mmu-miR-18a-3p, mmu-miR-18a-5p, mmu-miR-190b-3p, mmu-miR-190b-5p, mmu-miR-1965, mmu-miR-19a-3p, mmu-miR-19a-5p, mmu-miR-19b-1-5p, mmu-miR-19b-3p, mmu-miR-20a-3p, mmu-miR-20a-5p, mmu-miR-300-3p, mmu-miR-300-5p, mmu-miR-3073b-3p, mmu-miR-3073b-5p, mmu-miR-324-3p,
mmu-miR-324-5p, mmu-miR-374c-3p, mmu-miR-374c-5p, mmu-miR-376a-3p, mmu-miR-376a-5p, mmu-miR-376b-3p, mmu-miR-376b-5p, mmu-miR-376c-3p, mmu-miR-376c-5p, mmu-miR-378a-3p, mmu-miR-378a-5p, mmu-miR-486-3p, mmu-miR-486-5p, mmu-miR-497-3p, mmu-miR-497-5p, mmu-miR-5615-3p, mmu-miR-5615-5p, mmu-miR-5625-3p, mmu-miR-5625-5p, mmu-miR-5626-3p, mmu-miR-5626-5p, mmu-miR-654-3p, mmu-miR-654-5p, mmu-miR-872-3p, mmu-miR-872-5p,
mmu-miR-875-3p, mmu-miR-875-5p, mmu-miR-92a-1-5p, mmu-miR-92a-3p, Mnmip1, Morf4l1, Moxd1, Mtmr11, Musk, Ndufa11, Negr1, Nell2, Nlgn2, Nlgn3, Nolc1, Npepps, Nr2f2, Nsmce1, Ntn3, Or51d1, Or51e1, P3h1, Pantr1, Pdgfa, Pdgfc,
Pdlim4, Phkb, Phldb1, Pigv, Plagl2, Polr3f, Pou5f1, Ppfibp2, Ppp1r11, Prkag1, Prkcsh, Prkdc, Prmt1, Prrt2, Psmb7, Ptch1, Ptch2, Ptger4, Ptk7, Rab21, Rad23a, Rarg, Rasgef1a, Rbbp6, Rel,
Rho, Rrp8, Rsbn1, Runx1t1, Rybp, Sgms1, Sipa1, Slc1a2, Slc2a12, Slc35e1, Slc4a10, Slc6a2, Smad1, Smarcb1, Smarcd3, Sp7, Spata24, Spink4, Spred3, Sqstm1, Ssrp1, Stum, Susd6, Synj1, Syt17,
Taf10, Tbc1d24, Tbx4, Tcf20, Tcf7l2, Thbs3, Thoc6, Thsd7b, Tlcd3b, Tlx2, Tmem190, Tmem196, Tnk2, Tnnt2, Tpd52l1, Trerf1, Trim33, Trpv1, Twist2, Ube2a, Ube2q2, Ubox5, Uckl1os, Unc5a, Vcpip1,
Wdr18, Wnt7b, Wwc1, Xrcc6, Zfp189, Zic1, Znrf3
